Disease: Timothy syndrome
Species: Saccharomyces cerevisiae S288C
Database: Alliance of Genome Resources disease annotations
Description: A syndrome characterized by cardiac, hand/foot, facial, and neurodevelopmental features that has material basis in heterozygous mutation in the CACNA1C gene on chromosome 12p13.33. The two forms are type 1 (classic) and type 2, a rare form that has material basis in mutations in a transcript variant of the CACNA1C gene.
Identifier: DOID:0060173
Synonyms: long QT syndrome with syndactyly; TS
Parent terms: is a autosomal dominant disease; is a syndactyly; is a autistic disorder; is a long QT syndrome
Evidence codes: IEA electronic annotation

Associated genes (1):
- CCH1 (calcium channel protein CCH1): implicated via orthology, IEA based on CACNA1C (Hsa), Cacna1c (Mmu), Cacna1c (Rno), egl-19 (Cel)
